myosin light chain kinase activity (GO:0004687)
Mus musculus, miEAA, GO Annotations indirect mature

microRNAs (31):
- mmu-miR-1187
- mmu-miR-1894-5p
- mmu-miR-741-3p
- mmu-miR-466k
- mmu-miR-466i-3p
- mmu-miR-5113
- mmu-miR-3089-5p
- mmu-miR-466m-3p
- mmu-miR-466e-5p
- mmu-miR-466f-3p
- mmu-miR-297b-5p
- mmu-miR-362-3p
- mmu-miR-466a-5p
- mmu-miR-804
- mmu-miR-466l-5p
- mmu-miR-466o-3p
- mmu-miR-466i-5p
- mmu-miR-3473c
- mmu-miR-297c-5p
- mmu-miR-297a-5p
- mmu-miR-1198-5p
- mmu-miR-466q
- mmu-miR-511-3p
- mmu-miR-329-3p
- mmu-miR-466p-5p
- mmu-miR-466d-5p
- mmu-miR-743b-5p
- mmu-miR-574-5p
- mmu-miR-3090-3p
- mmu-miR-5121
- mmu-miR-509-5p
